Organism: Homo sapiens
Source: singleCellBase
Tissue: Cystic adenomatoid

Markers, PMID 32979365 (3):
- KIT (KIT proto-oncogene, receptor tyrosine kinase)
- TPSAB1 (tryptase alpha/beta 1)
- TPSB2 (tryptase beta 2)

Cell type: Mast cells, Cystic adenomatoid
Papers: Single-cell transcriptome profiling reveals the mechanism of abnormal proliferation of epithelial cells in congenital cystic adenomatoid malformation
